Organism: Homo sapiens
Source: Enrichr library Rare Diseases GeneRIF Gene Lists
Set type: genes associated with a disease
Resource: https://www.ncbi.nlm.nih.gov/gene/about-generif

Genes (57):
- RAB32 (RAB32, member RAS oncogene family)
- HLX (H2.0 like homeobox)
- PTGS2 (prostaglandin-endoperoxide synthase 2)
- TNKS (tankyrase)
- DISP1 (dispatched RND transporter family member 1)
- AGT (angiotensinogen)
- NOS3 (nitric oxide synthase 3)
- EGF (epidermal growth factor)
- IGF1 (insulin like growth factor 1)
- MIR200B (microRNA 200b)
- GHRL (ghrelin and obestatin prepropeptide)
- EFNB1 (ephrin B1)
- GATA6 (GATA binding protein 6)
- PORCN (porcupine O-acyltransferase)
- PDGFRA (platelet derived growth factor receptor alpha)
- GATA4 (GATA binding protein 4)
- NIPBL (NIPBL cohesin loading factor)
- FGFRL1 (fibroblast growth factor receptor like 1)
- PDGFA (platelet derived growth factor subunit A)
- FBXO28 (F-box protein 28)
- RARB (retinoic acid receptor beta)
- VEGFA (vascular endothelial growth factor A)
- MEF2A (myocyte enhancer factor 2A)
- NR3C1 (nuclear receptor subfamily 3 group C member 1)
- TIMP2 (TIMP metallopeptidase inhibitor 2)
- TBX6 (T-box transcription factor 6)
- GPC3 (glypican 3)
- LRP2 (LDL receptor related protein 2)
- SUSD4 (sushi domain containing 4)
- MIR10A (microRNA 10a)
- NR2F2 (nuclear receptor subfamily 2 group F member 2)
- ROBO1 (roundabout guidance receptor 1)
- ZFPM2 (zinc finger protein, FOG family member 2)
- DYNLT2 (dynein light chain Tctex-type 2)
- STRA6 (signaling receptor and transporter of retinol STRA6)
- FGFR2 (fibroblast growth factor receptor 2)
- AGTR1 (angiotensin II receptor type 1)
- MMP1 (matrix metallopeptidase 1)
- NOS2 (nitric oxide synthase 2)
- HES7 (hes family bHLH transcription factor 7)
- PGF (placental growth factor)
- LCN2 (lipocalin 2)
- BMPR2 (bone morphogenetic protein receptor type 2)
- FBN1 (fibrillin 1)
- ACE (angiotensin I converting enzyme)
- THRA (thyroid hormone receptor alpha)
- KDM6A (lysine demethylase 6A)
- KMT2D (lysine methyltransferase 2D)
- GJA1 (gap junction protein alpha 1)
- FREM1 (FRAS1 related extracellular matrix 1)
- PIGN (phosphatidylinositol glycan anchor biosynthesis class N)
- SHH (sonic hedgehog signaling molecule)
- TGFB1 (transforming growth factor beta 1)
- PBX1 (PBX homeobox 1)
- NPPB (natriuretic peptide B)
- CAV1 (caveolin 1)
- KCNK3 (potassium two pore domain channel subfamily K member 3)

Set: Congenital diaphragmatic hernia
